GO term: positive regulation of angiogenesis
Species: Homo sapiens
Database: Gene Ontology annotations
Description: Any process that activates or increases angiogenesis.
Identifier: GO:0045766
Synonyms: up regulation of angiogenesis; up-regulation of angiogenesis; upregulation of angiogenesis
Parent terms: is a regulation of angiogenesis; is a positive regulation of vasculature development
Regulates: positively regulates angiogenesis
Child terms with annotated genes: positive regulation of vascular wound healing (6); positive regulation of sprouting angiogenesis (31); positive regulation of blood vessel branching (6)
Aspect: biological process
Evidence codes: IBA biological aspect of ancestor; IC inferred by curator; IDA direct assay; IEA electronic annotation; IGI genetic interaction; IMP mutant phenotype; ISS sequence or structural similarity; NAS non-traceable author statement; TAS traceable author statement

Genes annotated directly (110):
- PRKD1 (protein kinase D1): involved in, IMP PMID:18332134; IMP (occurs in endothelial cell of umbilical vein; part of cellular response to vascular endothelial growth factor stimulus) PMID:18440775; IGI with PRKD2 (occurs in endothelial cell of umbilical vein) PMID:20497126; IEA
- MIR99B (microRNA 99b): involved in, IGI with RNAcentral:URS00002C10B3_9606 PMID:22232059; IGI with RNAcentral:URS00001C308D_9606 PMID:22232059
- CD40 (CD40 molecule): involved in, IMP (part of inflammatory response; occurs in blood vessel endothelial cell) PMID:28566713
- CHRNA7 (cholinergic receptor nicotinic alpha 7 subunit): involved in, IMP PMID:12189247; IMP PMID:16280133
- ZG16B (zymogen granule protein 16B): involved in, IDA PMID:22907431
- TIE1 (tyrosine kinase with immunoglobulin like and EGF like domains 1): involved in, IBA
- MIR130A (microRNA 130a): involved in, IMP (occurs in aortic endothelial cell; occurs in aorta) PMID:23136161
- BTG1 (BTG anti-proliferation factor 1): involved in, IMP PMID:15033446
- RAPGEF3 (Rap guanine nucleotide exchange factor 3): involved in, IMP PMID:21393242; IBA
- EPHA1 (EPH receptor A1): involved in, IMP PMID:20043122; IEA; ISS PMID:18308734
- ADM2 (adrenomedullin 2): acts upstream of or within, IDA PMID:19592612
- ANGPTL4 (angiopoietin like 4): involved in, TAS PMID:11953136
- MIR132 (microRNA 132): involved in, IMP (occurs in blood vessel endothelial cell) PMID:21868695
- CD34 (CD34 molecule): involved in, IDA (occurs in dental pulp) PMID:12939361; IDA (occurs in endothelial cell of umbilical vein; occurs in corneal endothelial cell) PMID:21835908
- EMILIN1 (elastin microfibril interfacer 1): involved in, IBA; IEA
- FLT1 (fms related receptor tyrosine kinase 1): involved in, IMP PMID:14633857; IMP (occurs in endothelial cell of umbilical vein) PMID:28637396
- ITGAX (integrin subunit alpha X): involved in, IMP (occurs in chorioallantoic membrane) PMID:30873824
- WNT5A (Wnt family member 5A): involved in, IMP PMID:17035633
- PTGIS (prostaglandin I2 synthase): involved in, IMP PMID:20122998
- EMC10 (ER membrane protein complex subunit 10): involved in, IMP PMID:28931551
- MIR1908 (microRNA 1908): involved in, IMP PMID:23142051
- MYDGF (myeloid derived growth factor): involved in, IDA PMID:25581518; IBA; IEA
- MIR143 (microRNA 143): involved in, IDA (occurs in pulmonary artery endothelial cell) PMID:26311719
- ANXA3 (annexin A3): involved in, IDA PMID:16236264
- NODAL (nodal growth differentiation factor): involved in, IMP PMID:21116837; IEA
- SERPINE1 (serpin family E member 1): involved in, IMP PMID:18835034
- SMOC2 (SPARC related modular calcium binding 2): involved in, IDA (occurs in endothelial cell of umbilical vein; occurs in abdomen) PMID:16774925; IGI with FGF2 (occurs in abdomen) PMID:16774925
- RRAS (RAS related): involved in, IMP PMID:21393242
- TNFSF12 (TNF superfamily member 12): involved in, TAS PMID:14961121
- IL1B (interleukin 1 beta): involved in, IDA PMID:25204733; ISS; IEA
- PLCG1 (phospholipase C gamma 1): involved in, IDA PMID:20011604
- WNK1 (WNK lysine deficient protein kinase 1): involved in, IMP PMID:25362046; IEA
- SIRT1 (sirtuin 1): involved in, IMP (occurs in adult endothelial progenitor cell) PMID:20424141; IDA (occurs in endothelial cell of umbilical vein; part of transforming growth factor beta receptor signaling pathway) PMID:23960241; IMP PMID:24048733; IDA (occurs in blood vessel endothelial cell) PMID:25217442
- JUP (junction plakoglobin): involved in, IGI with RNAcentral:URS00005A31EB_9606 (occurs in endothelial cell of umbilical vein) PMID:28115160; IEA
- TMIGD2 (transmembrane and immunoglobulin domain containing 2): involved in, IMP PMID:22419821
- RLN2 (relaxin 2): involved in, IMP PMID:16049981
- GAB1 (GRB2 associated binding protein 1): involved in, IMP (occurs in blood vessel endothelial cell) PMID:25217442
- PDPK1 (3-phosphoinositide dependent protein kinase 1): involved in, IMP (occurs in endothelial cell of umbilical vein) PMID:23802567
- MIRLET7G (microRNA let-7g): involved in, IDA (occurs in endothelial cell of umbilical vein) PMID:24291274
- HIF1A (hypoxia inducible factor 1 subunit alpha): involved in, IMP PMID:24048733; IMP (occurs in blood vessel endothelial cell) PMID:26879375; IC PMID:8756616
- CXCL8 (C-X-C motif chemokine ligand 8): involved in, IDA PMID:19035451
- MIR210 (microRNA 210): involved in, IMP (occurs in endothelial cell of umbilical vein) PMID:18417479
- KDR (kinase insert domain receptor): involved in, IDA PMID:23896411; IMP (occurs in blood vessel endothelial cell) PMID:26879375; IMP (occurs in endothelial cell of umbilical vein) PMID:28637396; IBA; 1 more
- PDCL3 (phosducin like 3): acts upstream of or within, IMP PMID:23792958
- MIR29A (microRNA 29a): involved in, IDA (occurs in endothelial cell) PMID:23426367; IDA (occurs in endothelial cell of umbilical vein) PMID:23541945
- AQP1 (aquaporin 1 (Colton blood group)): involved in, IMP PMID:18275976
- AGGF1 (angiogenic factor with G-patch and FHA domains 1): involved in, IDA PMID:14961121
- GDF2 (growth differentiation factor 2): involved in, IDA PMID:20406889; IEA
- HMOX1 (heme oxygenase 1): involved in, IDA (occurs in endothelial cell of umbilical vein) PMID:21788589
- MIR199A1 (microRNA 199a-1): involved in, IMP PMID:23142051
- SASH1 (SAM and SH3 domain containing 1): acts upstream of or within, IMP PMID:23776175
- LRG1 (leucine rich alpha-2-glycoprotein 1): acts upstream of, IMP (occurs in skin epidermis) PMID:32887674 | involved in, IMP (occurs in umbilical vein) PMID:23868260; IBA
- HIPK1 (homeodomain interacting protein kinase 1): involved in, ISS PMID:16917507
- GATA2 (GATA binding protein 2): acts upstream of or within, IDA PMID:19242469 | involved in, IMP (occurs in blood vessel endothelial cell) PMID:21788589; IBA
- NINJ1 (ninjurin 1): involved in, IDA PMID:33028854; IEA
- ANGPTL3 (angiopoietin like 3): involved in, IDA PMID:11877390
- ITGB1 (integrin subunit beta 1): involved in, IMP (occurs in endothelial cell of umbilical vein) PMID:24044949
- FGF1 (fibroblast growth factor 1): involved in, IDA PMID:20145243
- SP1 (Sp1 transcription factor): involved in, IMP (occurs in endothelial cell of umbilical vein) PMID:23802567
- GATA6 (GATA binding protein 6): involved in, IDA PMID:21127043
- PIK3CD (phosphatidylinositol-4,5-bisphosphate 3-kinase catalytic subunit delta): involved in, ISS (occurs in retinal blood vessel endothelial cell)
- NTRK1 (neurotrophic receptor tyrosine kinase 1): involved in, IDA PMID:15488758
- PAK4 (p21 (RAC1) activated kinase 4): involved in, IMP (occurs in blood vessel endothelial cell) PMID:21788589
- CCR3 (C-C motif chemokine receptor 3): involved in, IMP PMID:19525930; IEA
- MIRLET7B (microRNA let-7b): acts upstream of, IDA (occurs in blood vessel endothelial cell) PMID:28159509 | involved in, IDA (occurs in myocardium) PMID:26296645
- TEK (TEK receptor tyrosine kinase): involved in, IDA PMID:15284220; IMP PMID:18425120; IBA
- HSPB6 (heat shock protein family B (small) member 6): involved in, IDA PMID:22427880
- ZC3H12A (zinc finger CCCH-type containing 12A): involved in, IDA PMID:18364357; IMP PMID:24048733
- PDCD6 (programmed cell death 6): involved in, IDA PMID:21893193
- THBS1 (thrombospondin 1): involved in, IMP PMID:17413041; IMP PMID:17879962
- STIM1 (stromal interaction molecule 1): involved in, IMP (occurs in microvascular endothelial cell) PMID:26694763
- MIR20A (microRNA 20a): involved in, IDA (occurs in endothelial cell of umbilical vein) PMID:28097093
- CHI3L1 (chitinase 3 like 1): involved in, IMP PMID:21385870
- ANGPT4 (angiopoietin 4): involved in, IDA PMID:15284220
- FGF2 (fibroblast growth factor 2): involved in, IDA PMID:16774925; IGI with SMOC2 PMID:16774925; IDA PMID:20011604; IDA PMID:28302677
- ITGB8 (integrin subunit beta 8): involved in, IMP (occurs in endothelial cell of umbilical vein) PMID:25801897
- APLNR (apelin receptor): involved in, IMP PMID:25639753
- ETS1 (ETS proto-oncogene 1, transcription factor): involved in, IMP (occurs in microvascular endothelial cell) PMID:21081489
- EMILIN2 (elastin microfibril interfacer 2): involved in, IDA PMID:20360940; IBA
- MIR27B (microRNA 27b): involved in, IMP (occurs in mononuclear cell of bone marrow) PMID:24177325
- VASH2 (vasohibin 2): acts upstream of or within, IDA PMID:19204325
- MIR21 (microRNA 21): involved in, IDA (part of cellular response to vascular endothelial growth factor stimulus) PMID:24356956; IDA (occurs in microvascular endothelial cell; occurs in heart) PMID:27708252
- HSPB1 (heat shock protein family B (small) member 1): involved in, IMP (occurs in endothelial cell of umbilical vein; part of cellular response to vascular endothelial growth factor stimulus) PMID:18440775
- BRCA1 (BRCA1 DNA repair associated): involved in, IMP (occurs in endothelial cell of umbilical vein) PMID:23415688
- VEGFA (vascular endothelial growth factor A): involved in, IMP PMID:18275976; IDA (occurs in endothelial cell of umbilical vein; part of cellular response to vascular endothelial growth factor stimulus) PMID:18440775; IDA PMID:18577655; IDA PMID:19033661; 3 more
- PRKCA (protein kinase C alpha): involved in, IMP PMID:11909826
- HIPK2 (homeodomain interacting protein kinase 2): involved in, IDA PMID:19046997
- APELA (apelin receptor early endogenous ligand): involved in, IMP PMID:25639753
- SPHK1 (sphingosine kinase 1): involved in, IDA PMID:12441135
- MIR126 (microRNA 126): involved in, IMP (occurs in aortic endothelial cell; occurs in aorta) PMID:23136161; ISS (occurs in spinal cord)
- ADAM12 (ADAM metallopeptidase domain 12): involved in, IMP (occurs in endothelial cell of umbilical vein) PMID:28637396
- PIK3R6 (phosphoinositide-3-kinase regulatory subunit 6): involved in, IMP PMID:21393242
- XBP1 (X-box binding protein 1): involved in, IMP PMID:25656649
- NOS3 (nitric oxide synthase 3): involved in, IDA (occurs in endothelial cell of umbilical vein) PMID:23802567; ISS; IEA
- TWIST1 (twist family bHLH transcription factor 1): involved in, NAS PMID:17987801
- ZNF304 (zinc finger protein 304): involved in, IMP PMID:26081979
- MTDH (metadherin): involved in, IDA PMID:19940250; IEA
- HYAL1 (hyaluronidase 1): involved in, IMP PMID:20473947
- AGO2 (argonaute RISC catalytic component 2): involved in, IDA (occurs in endothelial cell of umbilical vein) PMID:27208409
- MIR30A (microRNA 30a): involved in, IDA (occurs in endothelial cell of umbilical vein; part of transforming growth factor beta receptor signaling pathway) PMID:23960241
- HK2 (hexokinase 2): involved in, IMP (occurs in endothelial cell of umbilical vein) PMID:25801897
- MIR181B1 (microRNA 181b-1): involved in, IGI with RNAcentral:URS0000605E00_9606 PMID:22232059; IGI with RNAcentral:URS0000229622_9606 PMID:22232059
- F3 (coagulation factor III, tissue factor): involved in, IDA PMID:17898544
- HPSE (heparanase): involved in, IMP PMID:12097647
- CXCR3 (C-X-C motif chemokine receptor 3): involved in, IDA PMID:12782716
- PRKD2 (protein kinase D2): involved in, IMP (occurs in endothelial cell of umbilical vein; part of cellular response to vascular endothelial growth factor stimulus) PMID:18440775; IMP PMID:19001381; IGI with PRKD1 (occurs in endothelial cell of umbilical vein) PMID:20497126; IEA
- CDH5 (cadherin 5): involved in, IGI with RNAcentral:URS0000209905_9606 (occurs in endothelial cell of umbilical vein) PMID:22391569
- ECM1 (extracellular matrix protein 1): involved in, IDA PMID:11292659
- FGF18 (fibroblast growth factor 18): involved in, IGI with RNAcentral:URS00004A5A07_9606 (occurs in endothelial cell of umbilical vein) PMID:25449503
- MIR31 (microRNA 31): involved in, IDA (occurs in endothelial cell of umbilical vein) PMID:28097093

Genes annotated directly: involved in, IEA (25):
AKT3, ITGB3, C5, VEGFC, DDAH1, CCL24, ADM, CCL11, CYBB, CCBE1, CTNNB1, C3AR1, CAMP, PTK2B, ANGPT2, NFE2L2, CMA1, GREM1, C3, TBXA2R, ITGB2, TERT, C5AR1, NRP1, TLR3

Genes annotated directly: involved in, ISS (7):
HMGA2, MIR199B, MIR378A, RAMP2, RTN4, RUNX1, SEMA5A

Genes annotated directly: involved in, ISS; IEA (9):
CYP1B1, EMP2, GATA4, GRN, IL1A, ISL1, PRKCB, RHOB, SFRP2

Complexes and other annotated entities (2):
- EMILIN1 (elastin microfibril interfacer 1): involved in, IBA; IEA
- Heparanase complex: involved in, IMP PMID:12097647

Further genes annotated to more specific terms (32):
- ITGA5 (integrin subunit alpha 5)
- BMPER (BMP binding endothelial regulator)
- VEGFB (vascular endothelial growth factor B)
- CLIC3 (CLIC family member 3)
- JAK1 (Janus kinase 1)
- DSG2 (desmoglein 2)
- MDK (midkine)
- MIR30B (microRNA 30b)
- MIR1-1 (microRNA 1-1)
- KLF4 (KLF transcription factor 4)
- PKM (pyruvate kinase M1/2)
- ABL1 (ABL proto-oncogene 1, non-receptor tyrosine kinase)
- HMGB1 (high mobility group box 1)
- SIRT6 (sirtuin 6)
- MIR451A (microRNA 451a)
- TJP1 (tight junction protein 1)
- JMJD8 (jumonji domain containing 8)
- FOXC2 (forkhead box C2)
- DLL1 (delta like canonical Notch ligand 1)
- MIR1224 (microRNA 1224)
- S100A1 (S100 calcium binding protein A1)
- FUT1 (fucosyltransferase 1 (H blood group))
- IL10 (interleukin 10)
- HTN1 (histatin 1)
- JCAD (junctional cadherin 5 associated)
- MIR92A1 (microRNA 92a-1)
- GHRL (ghrelin and obestatin prepropeptide)
- TNN (tenascin N)
- TGM2 (transglutaminase 2)
- GHSR (growth hormone secretagogue receptor)
- SMAD1 (SMAD family member 1)
- MIR125A (microRNA 125a)
